Rragb
Mus musculus, miEAA, miRTarBase mature

microRNAs (7):
mmu-miR-344e-3p, mmu-miR-124-3p, mmu-miR-344d-3p, mmu-miR-3964, mmu-miR-590-3p, mmu-miR-410-3p, mmu-miR-129-5p
